Lsm1-7-Pat1 complex
Macaca mulatta, Gene Ontology annotations

A conserved, heteroheptameric, cytoplasmic protein complex composed of Lsm1, Lsm2, Lsm3, Lsm4, Lsm5, Lsm6, Lsm7, and Pat1, or orthologs thereof, that shows a strong binding preference for oligoadenylated RNAs over polyadenylated RNAs. May bind further associated proteins. Facilitates the deadenylation-dependent decapping of mRNA in the P-body thereby regulating mRNA decay and subsequent degradation by the 5' to 3' pathway.

Identifier: GO:1990726
Parent terms: is a Sm-like protein family complex
Aspect: cellular component
Evidence codes: IBA biological aspect of ancestor

Genes annotated directly: part of, IBA (4):
- A0A1D5R225
- LSM5 (LSM5 homolog, U6 small nuclear RNA and mRNA degradation associated)
- LSM3 (LSM3 homolog, U6 small nuclear RNA and mRNA degradation associated)
- LSM2 (LSM2 homolog, U6 small nuclear RNA and mRNA degradation associated)
